Organism: Danio rerio
Source: Gene Ontology annotations
Aspect: molecular function
Evidence codes: IEA electronic annotation; ISS sequence or structural similarity

Genes annotated directly (4):
- phf8 (PHD finger protein 8): enables, ISS; IEA
- kdm7ab (lysine demethylase 7A b): enables, ISS
- phf2 (PHD finger protein 2): enables, ISS
- kdm7aa (lysine demethylase 7A a): enables, ISS

GO term: histone H4K20 demethylase activity
Catalysis of the removal of the methyl group from a modified lysine residue at position 20 of the histone H4 protein. This is a dioxygenase reaction that is dependent on Fe(II) and 2-oxoglutarate.
Identifier: GO:0035575
Synonyms: histone demethylase activity (H4-K20 specific); histone demethylase activity (H4K20-specific); histone H4-K20 demethylase activity; histone H4-methyl-lysine-20 demethylase activity; histone H4K20me demethylase activity
Parent terms: is a 2-oxoglutarate-dependent dioxygenase activity; is a histone H4 demethylase activity
